Phenotype: abnormal intestinal absorption
Species: Mus musculus
Database: Mouse Genome Informatics, Mammalian Phenotype annotations of single-gene genotypes
Description: any anomaly in the quantity or rate of any nutrient taken up from the contents of the intestine
Identifier: MP:0001666
Synonyms: abnormal nutrient absorption
Parent terms: is a abnormal digestion
Child terms with annotated genes: abnormal intestinal fructose absorption (2); abnormal intestinal glucose absorption (5); abnormal intestinal mineral absorption (7); abnormal vitamin absorption (5); abnormal intestinal lipid absorption (31)

Genes whose perturbation gives this phenotype (15):
- Cd36 (CD36 molecule): Cd36<tm1Mfe>/Cd36<tm1Mfe> PMID:17507371
- Clock (clock circadian regulator): Clock<m1Jt>/Clock<m1Jt> PMID:19387090
- Drd2 (dopamine receptor D2): Drd2<tm1Schm>/Drd2<tm1Schm> PMID:16525059
- Egfr (epidermal growth factor receptor): Egfr<tm1Rdk>/Egfr<tm1Rdk> PMID:7630400
- Fcer2a (Fc receptor, IgE, low affinity II, alpha polypeptide): Fcer2a<tm1Max>/Fcer2a<tm1Max> PMID:12637252
- Gcnt3 (glucosaminyl (N-acetyl) transferase 3, mucin type): Gcnt3<tm1.1Jxm>/Gcnt3<tm1.1Jxm> PMID:19349303
- Hsd17b4 (hydroxysteroid (17-beta) dehydrogenase 4): Hsd17b4<tm1Baes>/Hsd17b4<tm1Baes> PMID:10748062
- Mrap2 (melanocortin 2 receptor accessory protein 2): Mrap2<tm1.1Maj>/Mrap2<tm1.1Maj> PMID:23869016
- Muc2 (mucin 2): Muc2<wnn>/Muc2<wnn>
- Phex (phosphate regulating endopeptidase homolog, X-linked): Phex<Hyp>/Y PMID:3145795; Phex<Hyp>/Phex<+> PMID:3145795; Phex<Hyp>/Y PMID:8266820; 1 more
- Rab8a (RAB8A, member RAS oncogene family): Rab8a<tm1.2Aha>/Rab8a<tm1.2Aha> PMID:17597763; Rab8a<tm1Aha>/Rab8a<tm1Aha> PMID:17597763
- Slc15a1 (solute carrier family 15 (oligopeptide transporter), member 1): Slc15a1<tm1Dgen>/Slc15a1<tm1Dgen> PMID:19434858
- Slc34a3 (solute carrier family 34 (sodium phosphate), member 3): Slc34a3<tm1Kimi>/Slc34a3<tm1Kimi> PMID:19056871
- Slc43a2 (solute carrier family 43, member 2): Slc43a2<Gt(258C1)Cmhd>/Slc43a2<Gt(258C1)Cmhd> PMID:25480797
- Treh (trehalase (brush-border membrane glycoprotein)): Treh<tm1Tkam>/Treh<tm1Tkam>

Further genes annotated to more specific terms (44):
Abca1, Slc44a4, Soat2, Vdr, Nil, Cyp27a1, Pnliprp2, Cyp8b1, Tm6sf2, Tmprss6, Gy, Slc30a7, Mogat2, Slc2a8, Slc19a3, Hsd3b7, Pla2g1b, Rbp2, Mlxipl, Krt8, Nr0b2, Lima1, Pitpna, Tfrc, 2010003K11Rik,
Slc10a2, Cyp2c70, Sar1b, Cel, Plagl2, Npc1l1, Akp3, C3, Sgk3, Cyp7a1, Cyp2a12, Pnlip, Abcb4, Slc23a1, Muc1, Cckar, Ddi2, Pex1, Fgfr2
